M2 macrophage, Breast, Breast Cancer
Mus musculus, CellMarker 2.0

Cell Ontology: CL:0000890
Papers: Inhibition of Hedgehog signaling reprograms the dysfunctional immune microenvironment in breast cancer. Oncoimmunology 2019 (PMID 30723576) | siRNA therapeutics for breast cancer: recent efforts in targeting metastasis, drug resistance, and immune evasion. Translational research : the journal of laboratory and clinical medicine 2019 (PMID 31487500) | Hedgehog Signaling Regulates Metabolism and Polarization of Mammary Tumor-Associated Macrophages. Cancer research 2021 (PMID 34289986) | PI3Kα inhibitor CYH33 triggers antitumor immunity in murine breast cancer by activating CD8 + T cells and promoting fatty acid metabolism. Journal for immunotherapy of cancer 2021 (PMID 34373258) | Insights into immune escape during tumor evolution and response to immunotherapy using a rat model of breast cancer. Cancer immunology research 2022 (PMID 35446942)
Tissue: Breast
Condition: Breast Cancer

Marker genes (6):
- Adgre1 (adhesion G protein-coupled receptor E1): reported as F4/80; experiment (PMID 30723576)
- Arg1 (arginase, liver): experiment (PMID 30723576)
- Cd163 (CD163 antigen): experiment (PMID 35446942)
- Itgam (integrin alpha M): experiment (PMID 30723576)
- Ly6c1 (lymphocyte antigen 6 family member C1): experiment (PMID 30723576)
- Mrc1 (mannose receptor, C type 1): reported as CD206; experiment (PMID 34289986, 34373258); review (PMID 31487500)
